Organism: Homo sapiens
Source: Probes & Drugs

Targets (11):
- ABCB11 (ATP binding cassette subfamily B member 11): biochemical pActivity 4.66; cellular pActivity 4.53
- NR1I3 (nuclear receptor subfamily 1 group I member 3): biochemical pActivity 5.68
- FFP: biochemical pActivity 4.25
- ABCC4 (ATP binding cassette subfamily C member 4 (PEL blood group)): cellular pActivity 4.66
- EDNRA (endothelin receptor type A): antagonist; drug target
- NR1I2 (nuclear receptor subfamily 1 group I member 2): biochemical pActivity 5.07; cellular pActivity 4.88
- EDNRB (endothelin receptor type B): antagonist; biochemical pActivity 7.1; cellular pActivity 6.76
- ABCC3 (ATP binding cassette subfamily C member 3): cellular pActivity 4.38
- RORC (RAR related orphan receptor C): biochemical pActivity 4.45
- DHPS (deoxyhypusine synthase): biochemical pActivity 4.22
- NR1H3 (nuclear receptor subfamily 1 group H member 3): biochemical pActivity 5.11

Compound: BOSENTAN
